Organism: Bos taurus
Source: Gene Ontology annotations
Aspect: biological process
Evidence codes: IEA electronic annotation; ISS sequence or structural similarity

Genes annotated directly (3):
- A0AAF6YHR7: involved in, IEA
- AQP1 (aquaporin 1): involved in, ISS
- AQP2 (aquaporin 2): involved in, IEA

GO term: cellular response to mercury ion
Any process that results in a change in state or activity of a cell (in terms of movement, secretion, enzyme production, gene expression, etc.) as a result of a mercury ion stimulus.
Identifier: GO:0071288
Synonyms: cellular response to mercuric ion; cellular response to mercury
Parent terms: is a response to mercury ion; is a cellular response to metal ion
